Organism: Arabidopsis thaliana
Source: Gene Ontology annotations
Aspect: biological process
Evidence codes: IBA biological aspect of ancestor; IEA electronic annotation

Genes annotated directly (6):
- AT1G01710: involved in, IEA; IBA
- AT4G00520: involved in, IEA; IBA
- AT5G48370 (Thioesterase/thiol ester dehydrase-isomerase superfamily protein): involved in, IBA
- NUDT11 (nudix hydrolase homolog 11): involved in, IEA
- NUDT22 (nudix hydrolase homolog 22): involved in, IEA
- NUDX15 (nudix hydrolase homolog 15): involved in, IEA

Further genes annotated to more specific terms (40):
ACC1, ACC2, accD, ACLA-1, ACLA-2, ACLA-3, ACLB-1, ACLB-2, ACOS5, ACS, AT1G31910, AT1G54220, AT2G20420, AT2G34590, AT3G13930, AT3G54250, CAC2, CAC3, CER4, E1 ALPHA, EMB3003, FAR1, FAR4, FAR5, FAR6,
FAR7, FAR8, HMG1, HMGS, IAR4, LOI1, LPD1, LTA2, LTA3, MAB1, MK, MS2, MVD1, PDH-E1 ALPHA, PDH-E1 BETA

GO term: acyl-CoA metabolic process
The chemical reactions and pathways involving acyl-CoA, any derivative of coenzyme A in which the sulfhydryl group is in thiolester linkage with an acyl group.
Identifier: GO:0006637
Synonyms: acyl-CoA metabolism
Parent terms: is a nucleoside phosphate metabolic process; is a sulfur compound metabolic process; is a purine-containing compound metabolic process
Child terms with annotated genes: acetyl-CoA metabolic process (25); succinyl-CoA metabolic process (2); fatty-acyl-CoA metabolic process (9); acyl-CoA biosynthetic process (24); malonyl-CoA metabolic process (6)
